Organism: Arabidopsis thaliana
Source: Plant Cistrome DAP-seq (O'Malley et al. 2016) (part 1 of 2)
Assay: DAP-seq on native, methylated leaf genomic DNA
Peaks: 10285
Target rule: peak summit from 1,000 bp upstream to 200 bp downstream of the gene start

Genes with a peak near their start (3438):
4CL2, 4CL5, 5PTase12, 5PTASE13, A/N-InvA, A/N-InvB, AAE13, AAE16, AAP2, AAP3, AAP5, AAP7, AAP8, AAPT2, AAS, AATP1, ABCA10, ABCA2, ABCA5, ABCB1, ABCB19, ABCB4, ABCB6, ABCB7, ABCC8,
ABCC9, ABCF1, ABCG11, ABCG22, ABCG24, ABCG25, ABCG33, ABCG39, ABCG40, ABCI12, ABCI15, ABCI7, ABF1, ABI2, ABIL2, ABIL3, ACA.l, ACA7, ACBP1, ACD11, ACHT5, ACL, ACL5, ACR5, ACS5,
ACT12, ACT2, ACT4, ADF1, ADF2, ADF7, ADH1, ADPG1, ADT5, AFP1, AGAL2, AGK2, AGL14, AGL24, AGL28, AGL33, AGL38, AGL48, AGL65, AGL87, AGL92, AGL95, AGL98, AGO9, AGP14,
AGP18, AGP24, AGP25, AGP27, AGP4, AGP7, AHP2, AIB, AIL5, AIR9, AIRP1, AIRP2, AK-HSDH II, AK3, AKR2B, ALDH2B7, ALE2, ALF5, ALMT12, AMR1, ANAC087, ANT, ANT1, AOX1D, AP19,
APD4, APL2, APR1, APRR2, APS1, AQI, AR401, ARA12, ARAC9, ARF1, ARF17, ARF19, ARF22, ARFC1, ARI15, ARI5, ARI7, ARL1, ARLA1B, ARPC1A, arpc2b, ARR11, ARSK1, ARV1, ASA2,
ASD2, ASG1, ASIL2, AST56, ASY2, AT-HSFA5, At17.1, AT1G01240, AT1G01400, AT1G01490, AT1G01500, AT1G01830, AT1G01840, AT1G02080, AT1G02210, AT1G02290, AT1G02300, AT1G02320, AT1G02350, AT1G02610, AT1G02620, AT1G02660, AT1G02670, AT1G03010, AT1G03106,
AT1G03820, AT1G03920, AT1G03982, AT1G03990, AT1G04171, AT1G04280, AT1G04295, AT1G04445, AT1G04650, AT1G04660, AT1G04684, AT1G04720, AT1G04800, AT1G04810, AT1G05090, AT1G05280, AT1G05290, AT1G05291, AT1G05925, AT1G05930, AT1G06000, AT1G06010, AT1G06050, AT1G06060, AT1G06090,
AT1G06135, AT1G06475, AT1G06830, AT1G07300, AT1G07690, AT1G07930, AT1G08032, AT1G08035, AT1G08165, AT1G08170, AT1G08210, AT1G08315, AT1G08580, AT1G08590, AT1G08670, AT1G08900, AT1G08940, AT1G09010, AT1G09310, AT1G09390, AT1G09440, AT1G09510, AT1G09645, AT1G10000, AT1G10110,
AT1G10747, AT1G11185, AT1G11340, AT1G11440, AT1G11550, AT1G11560, AT1G11660, AT1G11730, AT1G12070, AT1G12330, AT1G12530, AT1G12540, AT1G12663, AT1G12870, AT1G12990, AT1G13200, AT1G13448, AT1G13510, AT1G13609, AT1G13610, AT1G13670, AT1G13970, AT1G14060, AT1G14070, AT1G14170,
AT1G14190, AT1G14340, AT1G14460, AT1G14470, AT1G14480, AT1G14688, AT1G14780, AT1G14820, AT1G14960, AT1G15090, AT1G15415, AT1G15620, AT1G15640, AT1G16635, AT1G16640, AT1G16690, AT1G16850, AT1G16858, AT1G16860, AT1G17200, AT1G17545, AT1G17620, AT1G17670, AT1G17744, AT1G17780,
AT1G17940, AT1G17970, AT1G18130, AT1G18170, AT1G18390, AT1G18980, AT1G19086, AT1G19110, AT1G19230, AT1G19240, AT1G19600, AT1G19710, AT1G19835, AT1G19968, AT1G20135, AT1G20300, AT1G20360, AT1G20480, AT1G20540, AT1G20590, AT1G20600, AT1G20810, AT1G20970, AT1G21000, AT1G21090,
AT1G21326, AT1G21380, AT1G21440, AT1G21630, AT1G21670, AT1G21695, AT1G21730, AT1G21830, AT1G21975, AT1G22067, AT1G22110, AT1G22190, AT1G22230, AT1G22610, AT1G22670, AT1G23030, AT1G23149, AT1G23150, AT1G23220, AT1G23240, AT1G23390, AT1G23690, AT1G23780, AT1G23790, AT1G23970,
AT1G23980, AT1G24030, AT1G24060, AT1G24062, AT1G24130, AT1G24240, AT1G24270, AT1G24420, AT1G24440, AT1G24480, AT1G24577, AT1G24620, AT1G24735, AT1G25230, AT1G25320, AT1G25375, AT1G25390, AT1G25510, AT1G25520, AT1G26270, AT1G26470, AT1G26680, AT1G26796, AT1G26797, AT1G27030,
AT1G27200, AT1G27280, AT1G27290, AT1G27540, AT1G27660, AT1G27670, AT1G27700, AT1G27710, AT1G28007, AT1G28190, AT1G28260, AT1G28390, AT1G28395, AT1G29620, AT1G29785, AT1G29790, AT1G29960, AT1G30020, AT1G30170, AT1G30200, AT1G30240, AT1G30320, AT1G30350, AT1G30690, AT1G30710,
AT1G30755, AT1G30760, AT1G30820, AT1G30830, AT1G30845, AT1G30910, AT1G30974, AT1G31040, AT1G31050, AT1G31130, AT1G31163, AT1G31240, AT1G31530, AT1G31660, AT1G31710, AT1G31720, AT1G31730, AT1G31780, AT1G31850, AT1G31920, AT1G31940, AT1G32090, AT1G32280, AT1G32700, AT1G32760,
AT1G32930, AT1G33440, AT1G33680, AT1G33700, AT1G33710, AT1G33780, AT1G33950, AT1G34046, AT1G34270, AT1G34340, AT1G34380, AT1G34392, AT1G34490, AT1G35190, AT1G35220, AT1G35330, AT1G35461, AT1G35610, AT1G36390, AT1G36950, AT1G36960, AT1G36980, AT1G37020, AT1G42430, AT1G42525,
AT1G42960, AT1G42980, AT1G43020, AT1G43171, AT1G43667, AT1G43765, AT1G44010, AT1G44085, AT1G44094, AT1G44125, AT1G45010, AT1G45015, AT1G45207, AT1G45332, AT1G45403, AT1G45545, AT1G47278, AT1G47389, AT1G47410, AT1G47765, AT1G47790, AT1G47800, AT1G47813, AT1G47940, AT1G47970,
AT1G48190, AT1G48195, AT1G48280, AT1G48598, AT1G48690, AT1G48698, AT1G48820, AT1G48953, AT1G48960, AT1G48970, AT1G48980, AT1G49260, AT1G49310, AT1G49730, AT1G49870, AT1G49900, AT1G49952, AT1G50070, AT1G50140, AT1G50190, AT1G50380, AT1G50590, AT1G50603, AT1G50650, AT1G50740,
AT1G50750, AT1G50830, AT1G50930, AT1G50980, AT1G51030, AT1G51090, AT1G51320, AT1G51400, AT1G51402, AT1G51440, AT1G51530, AT1G52190, AT1G52310, AT1G52325, AT1G52330, AT1G52450, AT1G52560, AT1G52750, AT1G52770, AT1G52780, AT1G53039, AT1G53080, AT1G53180, AT1G53380, AT1G53400,
AT1G53460, AT1G53542, AT1G53543, AT1G53620, AT1G53950, AT1G53980, AT1G54010, AT1G54020, AT1G54240, AT1G54640, AT1G54770, AT1G54980, AT1G55045, AT1G55050, AT1G55210, AT1G55220, AT1G55230, AT1G55380, AT1G55430, AT1G55525, AT1G55550, AT1G55990, AT1G56000, AT1G56060, AT1G56085,
AT1G56120, AT1G56145, AT1G56230, AT1G56385, AT1G56555, AT1G56660, AT1G56690, AT1G56700, AT1G57570, AT1G57580, AT1G57600, AT1G57620, AT1G57700, AT1G57760, AT1G57765, AT1G57777, AT1G57780, AT1G57790, AT1G58265, AT1G58310, AT1G58602, AT1G59453, AT1G59535, AT1G59570, AT1G59800,
AT1G59835, AT1G59880, AT1G59885, AT1G60130, AT1G60200, AT1G60410, AT1G60590, AT1G60680, AT1G60783, AT1G60830, AT1G61170, AT1G61180, AT1G61230, AT1G61260, AT1G61600, AT1G61660, AT1G61670, AT1G61688, AT1G61795, AT1G61900, AT1G62050, AT1G62480, AT1G62510, AT1G62520, AT1G62760,
AT1G62863, AT1G62870, AT1G63080, AT1G63105, AT1G63210, AT1G63410, AT1G63850, AT1G63960, AT1G64107, AT1G64190, AT1G64195, AT1G64340, AT1G64360, AT1G64370, AT1G64380, AT1G64470, AT1G64530, AT1G64610, AT1G64800, AT1G65240, AT1G65250, AT1G65510, AT1G65870, AT1G65900, AT1G65907,
AT1G66045, AT1G66300, AT1G66320, AT1G66420, AT1G66440, AT1G66720, AT1G66900, AT1G67210, AT1G67250, AT1G67270, AT1G67280, AT1G67300, AT1G67430, AT1G67450, AT1G67510, AT1G67580, AT1G67640, AT1G67760, AT1G67855, AT1G68200, AT1G68220, AT1G68250, AT1G68360, AT1G68490, AT1G68500,
AT1G68600, AT1G68630, AT1G68810, AT1G68862, AT1G68920, AT1G69190, AT1G69360, AT1G69680, AT1G69710, AT1G69890, AT1G69900, AT1G70030, AT1G70250, AT1G70518, AT1G70620, AT1G70720, AT1G70770, AT1G70790, AT1G71450, AT1G71710, AT1G71810, AT1G71850, AT1G71980, AT1G72010, AT1G72080,
AT1G72090, AT1G72240, AT1G72420, AT1G72430, AT1G72510, AT1G72880, AT1G73110, AT1G73350, AT1G73380, AT1G73510, AT1G73600, AT1G73660, AT1G74330, AT1G74450, AT1G74453, AT1G74456, AT1G74490, AT1G74800, AT1G74860, AT1G74940, AT1G75050, AT1G75260, AT1G75290, AT1G75400, AT1G75420,
AT1G75590, AT1G75600, AT1G75717, AT1G75760, AT1G75770, AT1G75800, AT1G75870, AT1G75880, AT1G75960, AT1G76010, AT1G76050, AT1G76110, AT1G76170, AT1G76200, AT1G76350, AT1G76640, AT1G76670, AT1G76980, AT1G77150, AT1G77290, AT1G77525, AT1G77530, AT1G77600, AT1G77650, AT1G77700,
AT1G77855, AT1G77885, AT1G77910, AT1G78260, AT1G78410, AT1G78476, AT1G78480, AT1G78560, AT1G78880, AT1G78882, AT1G78890, AT1G79010, AT1G79080, AT1G79220, AT1G79620, AT1G79720, AT1G79910, AT1G80120, AT1G80180, AT1G80450, AT1G80470, AT1G80520, AT1G80690, AT1G80700, AT1G80870,
AT2G01023, AT2G01480, AT2G01600, AT2G01818, AT2G01970, AT2G02060, AT2G02730, AT2G02960, AT2G03350, AT2G03380, AT2G03505, AT2G03640, AT2G03780, AT2G04020, AT2G04045, AT2G04060, AT2G04063, AT2G04090, AT2G04170, AT2G04360, AT2G04675, AT2G04680, AT2G05310, AT2G05320, AT2G05410,
AT2G05970, AT2G07020, AT2G07215, AT2G07290, AT2G09795, AT2G10020, AT2G10537, AT2G11200, AT2G11778, AT2G11910, AT2G12400, AT2G13665, AT2G14000, AT2G14060, AT2G14070, AT2G14520, AT2G14710, AT2G14846, AT2G14910, AT2G15000, AT2G15260, AT2G15292, AT2G15300, AT2G15318, AT2G15320,
AT2G15340, AT2G15770, AT2G15950, AT2G16190, AT2G16230, AT2G16240, AT2G16245, AT2G16340, AT2G16505, AT2G16860, AT2G17150, AT2G17160, AT2G17705, AT2G18010, AT2G18070, AT2G18210, AT2G18530, AT2G18540, AT2G18770, AT2G18850, AT2G19010, AT2G19160, AT2G19360, AT2G19390, AT2G19572,
AT2G20080, AT2G20280, AT2G20463, AT2G20465, AT2G21110, AT2G21420, AT2G21760, AT2G21820, AT2G21830, AT2G21920, AT2G22030, AT2G22060, AT2G22122, AT2G22155, AT2G22420, AT2G22440, AT2G22482, AT2G22795, AT2G22821, AT2G22880, AT2G22890, AT2G22940, AT2G22942, AT2G23020, AT2G23060,
AT2G23067, AT2G23090, AT2G23093, AT2G23118, AT2G23148, AT2G23171, AT2G23210, AT2G23300, AT2G23520, AT2G23540, AT2G23910, AT2G24020, AT2G24040, AT2G24060, AT2G24140, AT2G24205, AT2G24230, AT2G24240, AT2G24360, AT2G24510, AT2G24545, AT2G24550, AT2G24690, AT2G24692, AT2G24755,
AT2G24800, AT2G24810, AT2G24880, AT2G24990, AT2G25185, AT2G25260, AT2G25310, AT2G25312, AT2G25482, AT2G25510, AT2G25910, AT2G25970, AT2G26240, AT2G26440, AT2G26720, AT2G26865, AT2G27180, AT2G27500, AT2G27535, AT2G27650, AT2G27830, AT2G27900, AT2G27950, AT2G28060, AT2G28080,
AT2G28090, AT2G28140, AT2G28200, AT2G28220, AT2G28315, AT2G28410, AT2G28690, AT2G29170, AT2G29180, AT2G29340, AT2G29360, AT2G29430, AT2G29605, AT2G30220, AT2G30230, AT2G30350, AT2G30362, AT2G30460, AT2G30480, AT2G30690, AT2G30700, AT2G30930, AT2G30933, AT2G30940, AT2G30990,
AT2G31218, AT2G31220, AT2G31335, AT2G31480, AT2G31490, AT2G31540, AT2G31690, AT2G31930, AT2G32240, AT2G32275, AT2G32280, AT2G32315, AT2G32320, AT2G33390, AT2G33490, AT2G33550, AT2G33710, AT2G33760, AT2G33780, AT2G33847, AT2G33960, AT2G33970, AT2G34080, AT2G34110, AT2G34185,
AT2G34200, AT2G34580, AT2G34585, AT2G34655, AT2G34700, AT2G34730, AT2G34750, AT2G34820, AT2G35070, AT2G35280, AT2G35470, AT2G35480, AT2G35750, AT2G35760, AT2G35765, AT2G35820, AT2G35859, AT2G36053, AT2G36090, AT2G36170, AT2G36330, AT2G36560, AT2G36780, AT2G36792, AT2G36916,
AT2G37020, AT2G37130, AT2G37190, AT2G37195, AT2G37230, AT2G37420, AT2G37840, AT2G38180, AT2G38240, AT2G38390, AT2G38500, AT2G38646, AT2G38820, AT2G38905, AT2G38970, AT2G39040, AT2G39130, AT2G39210, AT2G39320, AT2G39520, AT2G39530, AT2G39540, AT2G39710, AT2G39960, AT2G39975,
AT2G40081, AT2G40390, AT2G40430, AT2G40460, AT2G40480, AT2G40560, AT2G40570, AT2G40802, AT2G40860, AT2G40980, AT2G41020, AT2G41050, AT2G41060, AT2G41120, AT2G41130, AT2G41178, AT2G41475, AT2G41710, AT2G41840, AT2G41970, AT2G42100, AT2G42365, AT2G42480, AT2G42485, AT2G42550,
AT2G42930, AT2G43018, AT2G43440, AT2G43445, AT2G43465, AT2G43660, AT2G43670, AT2G43800, AT2G43850, AT2G43860, AT2G43880, AT2G43890, AT2G44360, AT2G44370, AT2G44578, AT2G44600, AT2G44760, AT2G45290, AT2G45610, AT2G45630, AT2G45750, AT2G46140, AT2G46375, AT2G46494, AT2G46535,
AT2G46670, AT2G46690, AT2G46787, AT2G46890, AT2G46930, AT2G46940, AT2G47120, AT2G47150, AT2G47330, AT2G47340, AT2G47360, AT2G47440, AT2G47560, AT2G47670, AT2G47740, AT3G01230, AT3G01516, AT3G01740, AT3G01880, AT3G01890, AT3G02030, AT3G02160, AT3G02220, AT3G02740, AT3G03100,
AT3G03160, AT3G03210, AT3G03270, AT3G03272, AT3G03280, AT3G03680, AT3G03726, AT3G03828, AT3G04545, AT3G04732, AT3G04850, AT3G04854, AT3G04930, AT3G05165, AT3G05390, AT3G05400, AT3G05610, AT3G05685, AT3G05770, AT3G05990, AT3G06090, AT3G06210, AT3G06435, AT3G06470, AT3G06590,
AT3G06770, AT3G06868, AT3G06962, AT3G06990, AT3G07010, AT3G07025, AT3G07270, AT3G07320, AT3G07510, AT3G07660, AT3G07670, AT3G07870, AT3G07920, AT3G08490, AT3G08530, AT3G08762, AT3G08840, AT3G08960, AT3G08980, AT3G09160, AT3G09510, AT3G09735, AT3G09830, AT3G09925, AT3G09960,
AT3G09975, AT3G10040, AT3G10240, AT3G10330, AT3G10540, AT3G10815, AT3G10820, AT3G10900, AT3G10980, AT3G11560, AT3G11690, AT3G12470, AT3G12710, AT3G12760, AT3G12775, AT3G12915, AT3G13040, AT3G13277, AT3G13370, AT3G13437, AT3G13500, AT3G13650, AT3G13670, AT3G13820, AT3G13900,
AT3G14185, AT3G14190, AT3G14250, AT3G14490, AT3G14520, AT3G14560, AT3G14830, AT3G14880, AT3G15110, AT3G15220, AT3G15240, AT3G15440, AT3G15450, AT3G15480, AT3G15490, AT3G15518, AT3G15605, AT3G15770, AT3G16117, AT3G16120, AT3G16160, AT3G16175, AT3G16280, AT3G16370, AT3G16530,
AT3G16660, AT3G16670, AT3G16850, AT3G16851, AT3G16895, AT3G16900, AT3G17060, AT3G17155, AT3G17265, AT3G17480, AT3G17550, AT3G17560, AT3G17800, AT3G17920, AT3G18250, AT3G18280, AT3G18420, AT3G18430, AT3G18773, AT3G18840, AT3G18940, AT3G19030, AT3G19035, AT3G19055, AT3G19070,
AT3G19360, AT3G19370, AT3G19800, AT3G19895, AT3G20030, AT3G20150, AT3G20350, AT3G20640, AT3G20690, AT3G20800, AT3G21170, AT3G21540, AT3G21680, AT3G21690, AT3G21770, AT3G21940, AT3G21950, AT3G21960, AT3G22104, AT3G22150, AT3G22220, AT3G22270, AT3G22350, AT3G22550, AT3G22920,
AT3G23175, AT3G23200, AT3G23255, AT3G23260, AT3G23633, AT3G23750, AT3G24065, AT3G24210, AT3G24230, AT3G24460, AT3G24490, AT3G24513, AT3G24535, AT3G24542, AT3G24760, AT3G24790, AT3G25080, AT3G25210, AT3G25260, AT3G25290, AT3G25400, AT3G25680, AT3G25700, AT3G25805, AT3G25840,
AT3G25930, AT3G25940, AT3G25970, AT3G26050, AT3G26130, AT3G26140, AT3G26240, AT3G26390, AT3G26510, AT3G26511, AT3G26561, AT3G26720, AT3G26880, AT3G26910, AT3G26920, AT3G26950, AT3G27050, AT3G27090, AT3G27290, AT3G27360, AT3G27490, AT3G27570, AT3G27610, AT3G27968, AT3G27970,
AT3G28321, AT3G28370, AT3G28440, AT3G28510, AT3G28520, AT3G28580, AT3G28690, AT3G28870, AT3G28958, AT3G29010, AT3G29034, AT3G29070, AT3G29180, AT3G29375, AT3G29680, AT3G29720, AT3G29785, AT3G30345, AT3G31430, AT3G32180, AT3G32190, AT3G32980, AT3G41979, AT3G42150, AT3G42860,
AT3G43153, AT3G43240, AT3G43260, AT3G43402, AT3G43610, AT3G43960, AT3G44050, AT3G44060, AT3G44091, AT3G44160, AT3G44510, AT3G44590, AT3G44700, AT3G44710, AT3G44850, AT3G44870, AT3G44940, AT3G45070, AT3G45093, AT3G45110, AT3G45252, AT3G45275, AT3G45555, AT3G45630, AT3G45680,
AT3G45700, AT3G45840, AT3G45910, AT3G46190, AT3G46270, AT3G46370, AT3G46770, AT3G46840, AT3G46904, AT3G46990, AT3G47342, AT3G47347, AT3G47348, AT3G47400, AT3G47610, AT3G47980, AT3G48070, AT3G48185, AT3G48209, AT3G48660, AT3G49040, AT3G49210, AT3G49300, AT3G49305, AT3G49420,
AT3G49460, AT3G49744, AT3G49930, AT3G50140, AT3G50160, AT3G50337, AT3G50540, AT3G50560, AT3G50620, AT3G50810, AT3G50840, AT3G51057, AT3G51100, AT3G51150, AT3G51171, AT3G51190, AT3G51200, AT3G51330, AT3G51940, AT3G51950, AT3G52480, AT3G52760, AT3G52920, AT3G52980, AT3G53590,
AT3G53965, AT3G53970, AT3G54000, AT3G54070, AT3G54080, AT3G54760, AT3G54780, AT3G54790, AT3G54800, AT3G54930, AT3G55170, AT3G55420, AT3G55566, AT3G55573, AT3G55580, AT3G55720, AT3G55760, AT3G56060, AT3G56410, AT3G56590, AT3G56740, AT3G57160, AT3G57220, AT3G57420, AT3G57460,
AT3G57480, AT3G57630, AT3G57700, AT3G58090, AT3G58193, AT3G58196, AT3G58210, AT3G58320, AT3G58410, AT3G58590, AT3G58795, AT3G58800, AT3G58880, AT3G58890, AT3G58900, AT3G59020, AT3G59070, AT3G59130, AT3G59370, AT3G59470, AT3G59590, AT3G59650, AT3G59765, AT3G60480, AT3G60490,
AT3G60560, AT3G60790, AT3G61290, AT3G61310, AT3G61320, AT3G61480, AT3G61610, AT3G61690, AT3G61700, AT3G61790, AT3G61898, AT3G61920, AT3G62120, AT3G62160, AT3G62180, AT3G62190, AT3G62200, AT3G62270, AT3G62400, AT3G62499, AT3G62570, AT3G62640, AT3G62730, AT3G62735, AT3G62780,
AT3G63220, AT3G63233, AT3G63460, AT4G00290, AT4G00300, AT4G00560, AT4G00600, AT4G00651, AT4G00752, AT4G00755, AT4G00840, AT4G00872, AT4G00905, AT4G01245, AT4G01260, AT4G01330, AT4G01455, AT4G01703, AT4G01730, AT4G01735, AT4G01740, AT4G01910, AT4G01915, AT4G01920, AT4G01925,
AT4G02000, AT4G02100, AT4G02190, AT4G02320, AT4G02480, AT4G02540, AT4G02620, AT4G02630, AT4G02660, AT4G02690, AT4G02715, AT4G02830, AT4G03000, AT4G03200, AT4G03566, AT4G03723, AT4G03728, AT4G03740, AT4G03811, AT4G04200, AT4G04745, AT4G04980, AT4G04985, AT4G05265, AT4G05540,
AT4G08025, AT4G08263, AT4G08330, AT4G08345, AT4G08670, AT4G08691, AT4G08867, AT4G08949, AT4G09070, AT4G09110, AT4G09170, AT4G09630, AT4G09690, AT4G09731, AT4G09810, AT4G09860, AT4G10150, AT4G10200, AT4G10210, AT4G10290, AT4G10320, AT4G10330, AT4G10390, AT4G10470, AT4G10530,
AT4G10603, AT4G10720, AT4G10810, AT4G10870, AT4G10890, AT4G10910, AT4G11020, AT4G11190, AT4G11270, AT4G11393, AT4G11845, AT4G11950, AT4G12210, AT4G12670, AT4G12690, AT4G12731, AT4G12890, AT4G12950, AT4G13110, AT4G13170, AT4G13180, AT4G13245, AT4G13450, AT4G13490, AT4G13780,
AT4G13955, AT4G13992, AT4G14020, AT4G14272, AT4G14290, AT4G14300, AT4G14380, AT4G14746, AT4G14780, AT4G14900, AT4G15060, AT4G15061, AT4G15140, AT4G15160, AT4G15460, AT4G15545, AT4G15980, AT4G15990, AT4G16000, AT4G16060, AT4G16100, AT4G16165, AT4G16180, AT4G16190, AT4G16200

Regulon: PHV binding targets
Family: HB
Product: Homeobox-leucine zipper family protein / lipid-binding START domain-containing protein
GEO sample: GSM1925338
